Stankiewicz-Isidor syndrome
Homo sapiens, GenCC gene-disease validity submissions

Identifier: MONDO:0054591

Genes (1):
- PSMD12 (proteasome 26S subunit, non-ATPase 12): definitive (autosomal dominant, ClinGen) PMID:28132691 PMID:30421579; strong (autosomal dominant, Labcorp Genetics (formerly Invitae)) PMID:28132691 PMID:34429528; strong (autosomal dominant, PanelApp Australia) PMID:28132691 PMID:34906456
